Organism: Homo sapiens
Source: Harmonizome dataset CellMarker Gene-Cell Type Associations
Set type: cell type
Association: gene-cell type associations by data aggregation
Measurement: association by data aggregation

Genes (9):
ARID5B, CORO1B, CTLA4, FANK1, FOXP3, GBP2, ICA1, IL2RA, RTKN2

Gene set: Regulatory T (Treg) cell_Spleen_Human
Regulatory T (Treg) cell cell from Spleen tissue from Human (CellMarker)
